Organism: Drosophila melanogaster
Source: Gene Ontology annotations
Aspect: molecular function
Evidence codes: IBA biological aspect of ancestor; IEA electronic annotation; IMP mutant phenotype; ISS sequence or structural similarity

Genes annotated directly (1):
- mal (maroon-like): enables, IMP PMID:11029694; IMP PMID:29491838; IEA; ISS; 1 more

GO term: molybdenum cofactor sulfurtransferase activity
Catalysis of the reaction: AH2 + L-cysteine + Mo-molybdopterin = A + H2O + L-alanine + thio-Mo-molybdopterin.
Identifier: GO:0008265
Synonyms: Mo-molybdopterin cofactor sulfurase activity; Mo-molybdopterin cofactor sulphurase activity; molybdopterin cofactor sulfurase activity; molybdopterin synthase sulfurylase activity
Parent terms: is a sulfurtransferase activity
